# RP3 neuron

Organism: Drosophila melanogaster
Source: FlyBase phenotype annotations (phenotypic class, or the anatomical structure affected)

Genes whose perturbation gives this phenotype (7):
- dnc (dunce): Pde4<dnc-M14> PMID:10818133
- dock (dreadlocks): dock<3> PMID:10068645; dock<04723> PMID:10068645; dock<13421> PMID:10068645
- Fas3 (Fasciclin 3): Fas3<Mhc.PC> PMID:10699982
- lbm (late bloomer): lbm<Y13> PMID:10068645
- rut (rutabaga): Adcy1<rut-1> PMID:10818133
- Sema1a (Semaphorin 1a): Sema1a<k13702> PMID:11014819
- Tl (Toll): Tl<Mhc.PR> PMID:10699982
